ZNF830 (zinc finger protein 830)
Homo sapiens, ChEA3 tissue library, all tissues

Content: genes co-expressed with the factor in samples of this tissue

Co-expressed genes (300):
EIF5A2P1, HBZ, AC090498.1, RPL36A-HNRNPH2, AC073109.2, AL358113.1, LAIR2, RPS28, RP11-621K7.1, COMMD1, CR1L, HBE1, NDUFA3, ATP5ME, RECQL, SNRPD3, RP11-475C16.1, SS18L2, RPL7AP34, PSMB8, RPSAP57, OSER1, BCCIP, RPL36AL, RP3-337H4.6,
CENPW, RBX1, TMEM126A, PCNPP5, CTD-2311A18.1, RPS23, SAP30BP, SNRNP35, SUMO2, NDUFA2, TBX21, SYT6, PSMG2, RPL23AP37, BFAR, TIMM8B, PINX1, TMCO1, LCMT1, RPL35A, RP11-8L18.2, RPL6P29, RPL23, ENY2, HEMGN,
NDUFB4, CHCHD1, SELENOK, ZNF622, SNRPF, RPL36, DPY30, MRPS31, C9orf78, GIMAP7, RPS26, MRPL13, LSM6, HBZP1, HSPE1, CIAO2A, RP13-638C3.6, ATP5MG, EXOSC8, VN1R42P, LSM3, PAK1IP1, BOLA3, RPL17-C18orf32, MAGOH,
AC006386.1, AC012005.1, RPS29, CKS1BP7, NGDN, SF3B6, RP11-156P1.2, MRPL51, CENPK, MRPL18, TRMT10C, RP11-864N7.2, PET100, RP11-691N7.6, CCDC43, RPL32, VPS25, CIMIP2A, RFC4, GTF2F2, TRNAU1AP, TRMT112, BLOC1S1, CHCHD7, RP11-1035H13.3,
TMA7, PHF3, RP11-80H18.3, RPLP1, ATP6V1F, ZNF184, TAP2, GMNN, MRPL20, RP11-234N17.1, RPS13, ZNG1F, KIR2DL1, APEX1, TXNDC17, CTB-134H23.3, CKS1B, SSB, RPL37A, CLSPN, METTL5, NDUFS5, C1orf52, C15orf61, TIMM17A,
SRSF7, DYNLL1, EXOSC3, ELOC, MAD2L1, ATG10, GINS2, UMPS, PRPF3, MFAP1, ZNF321P, PRR13P1, ACP1, SDHAF4, SRRM1, PPP2R3C, SOD1, RABEPK, TOMM5, RP11-165H4.2, NDUFB6, SYDE2, NAA38, RPL38, SPCS2,
SNRPG, NR2C2AP, NFU1, NDUFC2-KCTD14, UBE2T, RPL35, TRBV6-3, CATSPER3, ZNF410, CCDC59, MT1G, AK6, SLIRP, DDTL, SLC25A42, ZFAND2A, MBD4, NOL8, NDUFAF8, GIMAP4, SARNP, TXN, BFSP1, SNRPC, PCLAF,
MNAT1, C11orf98, RPS14, ZNF90, WDR45BP1, NACA2, ROMO1, TRBV6-1, TMEM69, IMPA1, RPL23A, RP11-693N9.2, HMGN2P23, TSNAX, COX7A2, HAUS8, INPP5D, LSM8, SLC25A53, MALSU1, FAU, NRBF2, BOLA2B, DYNLT1, RPL15,
KGD4, UQCC3, NOP10, NDUFAF4, RNPEPL1, SURF6, RP11-673D15.9, EXOSC2, SMIM26, TGS1, RPL36A, COPS3, HINT1, IL18BP, RPL41, MRPL21, MPHOSPH10, GYPB, SNRPA1, ABRACL, MRPL27, NOP58, NIP7, RP11-366I13.3, NACA,
CDC26, CRIPT, MMACHC, CPQ, ZNF587B, WDCP, DGUOK, CCDC167, CX3CR1, RAB29, TRIAP1, COXFA4, RP11-646D13.1, EXOSC1, RNF216P1, SERF1A, PTMA, SNRPD1, PSMC6, CTNNBL1, RFXANK, RAD51AP1, RPL26L1, DNAJC8, PIN4,
RPL29P11, RUMY1, RPF2, UBA52P6, MRPL57, BTNL10P, CDK2AP2P2, SLC47A2, HPF1, RNF113A, HSP90AB4P, MRPS17, MAGOHB, PEX14, NACA4P, NDUFA6, RP11-486G15.1, RP11-488L18.1, COX4I1, POMP, POLR2L, DNAJC19, SERF2, MRPL36, POLR2F,
DIO2, GTF2A2, UTP11, RPS20P31, MT1DP, NDUFA12, TRAV8-1, USP16, DPH3, CNIH4, CCDC178, MRPS18C, RP11-386I23.1, RPL23AP45, TIMM10, RPS27L, MRPL14, ZNF826P, FGF20, RNF34, EIF1B, SNRPB2, WASHC2EP, NOP16, DDX3Y
